GO term: cellular response to calcium ion starvation
Species: Mus musculus
Database: Gene Ontology annotations
Description: Any process that results in a change in state or activity of a cell (in terms of movement, secretion, enzyme production, gene expression, etc.) as a result of deprivation of calcium ions.
Identifier: GO:0072732
Synonyms: cellular response to calcium starvation
Parent terms: is a cellular response to starvation
Aspect: biological process
Evidence codes: IEA electronic annotation; ISO sequence orthology; ISS sequence or structural similarity

Genes annotated directly (4):
- Micu1 (mitochondrial calcium uptake 1): acts upstream of or within, ISO | involved in, IEA; ISO
- Smdt1 (single-pass membrane protein with aspartate rich tail 1): acts upstream of or within, ISO | involved in, IEA; ISO
- Mcu (mitochondrial calcium uniporter): involved in, IEA; ISO
- Alb (albumin): involved in, ISS; IEA; ISO
